Organism: Homo sapiens
Source: miEAA, miRTarBase mature

microRNAs (14):
hsa-miR-130a-3p, hsa-miR-130b-3p, hsa-miR-142-3p, hsa-miR-216b-3p, hsa-miR-301a-3p, hsa-miR-301b-3p, hsa-miR-3666, hsa-miR-423-3p, hsa-miR-4295, hsa-miR-454-3p, hsa-miR-4637, hsa-miR-4668-3p, hsa-miR-4671-3p, hsa-miR-6073

microRNA set: AKIRIN2
